FAM234B (Homo sapiens): relations recorded in curated interaction databases

FAM234B interacts with ABCD4 (IntAct/BioGRID) [PMID 28514442, 33961781]; ADPGK (IntAct/BioGRID) [PMID 28514442, 33961781]; ANKH (BioGRID) [PMID 33961781]; ARV1 (IntAct/BioGRID) [PMID 28514442, 33961781]; ATP1B3 (BioGRID) [PMID 26186194]; B4GALT1 (IntAct/BioGRID) [PMID 28514442, 33961781]; B4GALT5 (IntAct/BioGRID) [PMID 28514442]; BET1 (BioGRID) [PMID 33961781]; CANX (BioGRID) [PMID 35271311]; CCNB2 (IntAct/BioGRID) [PMID 28514442, 33961781]; CFTR (IntAct) [PMID 36012204]; CKAP5 (IntAct/BioGRID) [PMID 28514442, 33961781]; CLRN2 (BioGRID) [PMID 33961781]; CSGALNACT1 (BioGRID) [PMID 26186194, 33961781]; DDX39A (BioGRID) [PMID 32393512]; DEPDC1 (IntAct/BioGRID) [PMID 28514442, 33961781]; DHRS7 (IntAct/BioGRID) [PMID 28514442, 33961781]; DLK1 (BioGRID) [PMID 26186194]; ELOVL5 (BioGRID) [PMID 34079125]; FLVCR1 (BioGRID) [PMID 33961781]; FRMD3 (IntAct/BioGRID) [PMID 28514442, 33961781]; FRMD5 (IntAct/BioGRID) [PMID 24366813, 28514442, 33961781]; GINM1 (BioGRID) [PMID 26186194, 33961781]; GPRC5D (BioGRID) [PMID 33961781]; HBB (IntAct/BioGRID) [PMID 28514442, 33961781].
FAM234B interacts with HERC5 (IntAct/BioGRID) [PMID 28514442, 33961781]; HIP1R (IntAct/BioGRID) [PMID 28514442, 33961781]; ITM2B (BioGRID) [PMID 26186194]; LAMTOR1 (BioGRID) [PMID 34079125]; LAPTM4A (IntAct/BioGRID) [PMID 28514442, 33961781]; LEMD3 (IntAct/BioGRID) [PMID 28514442, 33961781]; LMBR1L (BioGRID) [PMID 31073040]; MPPE1 (BioGRID) [PMID 33961781]; NRG1 (BioGRID) [PMID 26186194]; NRSN2 (IntAct/BioGRID) [PMID 28514442, 33961781]; ORC5 (IntAct/BioGRID) [PMID 28514442, 33961781]; PDS5B (IntAct/BioGRID) [PMID 28514442, 33961781]; PEX11B (IntAct/BioGRID) [PMID 28514442, 33961781]; PEX16 (IntAct/BioGRID) [PMID 28514442, 33961781]; PLPP4 (BioGRID) [PMID 33961781]; PTPN1 (IntAct/BioGRID) [PMID 28514442, 33961781]; RAB4A (BioGRID) [PMID 34079125]; RAC2 (BioGRID) [PMID 31871319]; RRP1 (IntAct/BioGRID) [PMID 28514442]; SCAMP3 (BioGRID) [PMID 33961781]; SCGB1D1 (IntAct/BioGRID) [PMID 28514442, 33961781]; SEC22B (IntAct/BioGRID) [PMID 28514442, 33961781]; SEC61B (BioGRID) [PMID 32788342]; SLC25A51 (IntAct/BioGRID) [PMID 28514442, 33961781]; SLC47A1 (IntAct/BioGRID) [PMID 28514442, 33961781].
FAM234B interacts with SPAG5 (IntAct/BioGRID) [PMID 28514442, 33961781]; SPDL1 (IntAct/BioGRID) [PMID 28514442, 33961781]; ST8SIA4 (BioGRID) [PMID 33961781]; STX12 (IntAct/BioGRID) [PMID 26186194, 28514442, 33961781]; STX6 (BioGRID) [PMID 34079125]; SUSD4 (BioGRID) [PMID 26186194]; TBRG4 (IntAct/BioGRID) [PMID 28514442, 33961781]; TGOLN2 (IntAct/BioGRID) [PMID 29568061, 35696571]; TMEM214 (IntAct/BioGRID) [PMID 28514442, 33961781]; TMEM245 (IntAct/BioGRID) [PMID 28514442]; TMEM59 (BioGRID) [PMID 33961781]; TMPRSS4 (BioGRID) [PMID 34709727]; TMX4 (IntAct/BioGRID) [PMID 28514442]; TNFSF9 (IntAct/BioGRID) [PMID 28514442, 33961781]; TNPO1 (BioGRID) [PMID 33961781]; TNPO2 (IntAct/BioGRID) [PMID 28514442, 33961781]; TRDN (BioGRID) [PMID 33961781]; TRIM13 (IntAct/BioGRID) [PMID 28514442, 33961781]; TRIM67 (BioGRID) [PMID 36215168]; UBE3C (IntAct/BioGRID) [PMID 28514442, 33961781]; VAMP4 (BioGRID) [PMID 33961781]; XKRX (IntAct/BioGRID) [PMID 28514442, 33961781]; ZACN (BioGRID) [PMID 26186194, 33961781].